Compound: MK-8776
Species: Homo sapiens
Database: Probes & Drugs

Targets (25):
- BMP2K (BMP2 inducible kinase): biochemical pActivity 5.57
- CHEK1 (checkpoint kinase 1): inhibitor; biochemical pActivity 8.24; drug target
- CSNK2A2 (casein kinase 2 alpha 2): biochemical pActivity 6.55
- IRAK4 (interleukin 1 receptor associated kinase 4): biochemical pActivity 5.4
- LATS1 (large tumor suppressor kinase 1): biochemical pActivity 5.34
- MAP2K2 (mitogen-activated protein kinase kinase 2): biochemical pActivity 5.63
- MAP2K5 (mitogen-activated protein kinase kinase 5): biochemical pActivity 6.21
- MAP3K1 (mitogen-activated protein kinase kinase kinase 1): biochemical pActivity 5.9
- MARK3 (microtubule affinity regulating kinase 3): biochemical pActivity 5.71
- MELK (maternal embryonic leucine zipper kinase): biochemical pActivity 5.33
- MYLK3 (myosin light chain kinase 3): biochemical pActivity 6.72
- NQO2 (N-ribosyldihydronicotinamide:quinone dehydrogenase 2): biochemical pActivity 5.63
- PAK4 (p21 (RAC1) activated kinase 4): biochemical pActivity 5.54
- PIM1 (Pim-1 proto-oncogene, serine/threonine kinase): biochemical pActivity 4.71
- PRKCD (protein kinase C delta): biochemical pActivity 5.79
- PRKCI (protein kinase C iota): biochemical pActivity 4.29
- PRKD2 (protein kinase D2): biochemical pActivity 5.19
- PSMC4 (proteasome 26S subunit, ATPase 4): biochemical pActivity 8.3
- RET (ret proto-oncogene): biochemical pActivity 5.59
- RPS6KA4 (ribosomal protein S6 kinase A4): biochemical pActivity 5.47
- RPS6KA6 (ribosomal protein S6 kinase A6): biochemical pActivity 5.9
- SIK2 (salt inducible kinase 2): biochemical pActivity 6.57
- SLK (STE20 like kinase): biochemical pActivity 5.68
- STK10 (serine/threonine kinase 10): biochemical pActivity 5.36
- TGFBR2 (transforming growth factor beta receptor 2): biochemical pActivity 5.33
